# class II DNA-(apurinic or apyrimidinic site) endonuclease activity

Organism: Macaca mulatta
Source: Gene Ontology annotations
Aspect: molecular function
Evidence codes: IEA electronic annotation

Catalysis of the hydrolysis of ester linkages immediately 5' to an apurinic/apyrimidinic (AP; also called abasic) site within a deoxyribonucleic acid molecule by creating internal breaks, generating a single-strand break with 5'-deoxyribose phosphate and 3'-hydroxyl ends.

Genes annotated directly (1):
- APEX1 (apurinic/apyrimidinic endodeoxyribonuclease 1): enables, IEA

Identifier: GO:0052720
Synonyms: class II DNA-(apurinic or apyrimidinic site) lyase activity
Parent terms: is a DNA-(apurinic or apyrimidinic site) endonuclease activity; is a DNA endonuclease activity, producing 5'-phosphomonoesters
